# hsa-miR-154

Organism: Homo sapiens
Source: Harmonizome dataset TargetScan Predicted Conserved microRNA Targets
Set type: microRNA
Association: target gene-microRNA associations predicted using conserved miRNA seed sequences
Measurement: association by computational motif search

Genes (128):
STXBP5L, RAD9B, E2F5, GALNT7, DOCK1, ABCC9, ZHX2, HNRNPR, STYX, HACD4, UBE2A, CAMK2G, CUL2, JAM3, HDHD2, ARHGAP42, NPEPPS, CCND2, PPP4R3A, PKNOX2, TMEM108, CAVIN2, DCAF16, HECTD4, FBXL16,
SAXO2, TAOK1, CAPN6, MAP4, EVI5, AQP9, CTDSPL2, TADA1, ABI1, PLAGL2, ZEB2, MTUS1, CNOT4, TRPM7, DMXL1, UBE2D3, BBS7, UBE2H, PHC3, RYBP, LUZP2, UST, UBE2D2, ANK3, FNIP1,
LRRTM2, TMEM184B, NFYB, SUSD5, PPM1N, EVA1A, RNF11, SPSB1, CPEB3, COPS2, SALL1, ATG7, GPM6B, RAB5B, NRF1, TNFAIP3, XPR1, BAG5, PRKD3, SLC5A3, SRSF7, GNB1, TCF12, RBMS1, CCBE1,
RBM24, KPNA4, KAT7, SLTM, RAB2A, ECE1, PAFAH1B2, HIPK2, HMGA2, KDM7A, DNAJC16, RAB29, MAGI2, NAP1L1, ADNP, AP3M1, PAPPA, PRKAA2, KLHL28, RBM12, NIPBL, IQCE, FXR1, CLTC, GNAI2,
DCLK1, CIC, CDKN2B, CHM, FOXN3, NEBL, CISD2, USP31, APBA1, MAF, KCMF1, ATXN7, SRSF3, RIMKLA, DYRK1A, LPP, DNAL1, TET3, MYO6, WNT5A, CSRNP3, TRIM67, DRP2, TSHZ2, FOXP2,
NR3C1, SPRY3, ACVR2B

Link: http://www.targetscan.org/cgi-bin/targetscan/vert_70/targetscan.cgi?mirg=hsa-miR-154
